Organism: Homo sapiens
Source: CellMarker 2.0
Tissue: Limb bud
Condition: normal

Marker genes (1):
- FGF8 (fibroblast growth factor 8): experiment (PMID 33473154)

Cell type: Apical ectodermal ridge cell, Limb bud
Papers: Dissecting human embryonic skeletal stem cell ontogeny by single-cell transcriptomic and functional analyses. Cell research 2021 (PMID 33473154)
